Organism: Rattus norvegicus
Source: miEAA, GO Annotations indirect mature

microRNAs (2):
rno-miR-124-3p, rno-miR-30a-5p

microRNA set: engulfment of apoptotic cell (GO:0043652)
